NAMPTP1 (Homo sapiens): relations recorded in curated interaction databases

NAMPTP1 interacts with CYLD (BioGRID) [PMID 27591049]; FBXO6 (BioGRID) [PMID 22268729]; LOXL2 (BioGRID) [PMID 31409639]; PLEKHA4 (BioGRID) [PMID 31091453].